# establishment of mitotic sister chromatid cohesion (GO:0034087)

Organism: Saccharomyces cerevisiae
Source: YeastEnrichr library GO Biological Process 2018
Set type: genes annotated to a Gene Ontology biological process

Genes (15):
AFT1, CHL4, CSM3, CTF19, CTF3, ECO1, GPN2, IML3, MCD1, MCM16, MCM21, MCM22, MPS3, POL30, SCC2
